# Fanconi anemia complementation group P

Organism: Danio rerio
Source: Alliance of Genome Resources disease annotations
Evidence codes: IEA electronic annotation

A Fanconi anemia characterized by increased chromosomal instability, progressive bone marrow failure and in some cases skeletal abnormalities that has material basis in homozygous or compound heterozygous mutation in the SLX4 gene on chromosome 16p13.3.

Associated genes (1):
- slx4 (SLX4 structure-specific endonuclease subunit homolog (S. cerevisiae)): implicated via orthology, IEA based on SLX4 (Hsa), Slx4 (Mmu)

Identifier: DOID:0111092
Synonyms: FANCP; SLX4-RELATED CONDITION
Parent terms: is a autosomal recessive disease; is a Fanconi anemia
